Organism: Homo sapiens
Source: Harmonizome dataset COMPARTMENTS Curated Protein Localization Evidence Scores
Set type: cellular component
Association: protein-cellular component associations by integrating evidence from manual literature curation
Measurement: association by literature curation

Genes (210):
SWI5, YY1, H2AB1, RUVBL2, TFPT, RCC1, CBX3, CBX7, CBX8, SINHCAF, INO80E, SFR1, ANP32E, INO80, INO80B, PCGF2, KAT5, CNOT12, SIRT6, SIRT7, SIRT1, EP400, BRD8, RBMXL1, RBMX,
DFFA, DFFB, H1-0, HDAC2, PSIP1, TRRAP, UHRF1, INO80C, MORF4, CCAR2, ACTL6A, H1-3, FOXC1, RUVBL1, H2AB3, H2AB2, H1-5, KLHDC3, PHF12, MPHOSPH8, NPM2, USP3, H1-1, UCHL5, ING2,
ING3, ACTR8, POGZ, SIN3A, DDX11L8, DDX11, NFRKB, MCRS1, ACTR5, RXRA, TBXT, TAL1, EZH2, SIRT2, CSNK2A1, CREB1, CREBBP, CHD4, GABPA, SMAD4, TIPIN, MTA2, TIMELESS, NSMF, MBD3,
MBD2, IRF1, SMARCA2, SMARCA4, STAT1, AR, NCAPD3, GATA3, KDM4C, SPI1, LDB1, ARID1A, SUDS3, FOXD3, RBBP4, TBP, PML, PAX6, NCOR1, TCF7L2, SMARCD3, SMARCD2, SOX18, MUC1, ASF1A,
ASF1B, NPM1, NR1H4, NR1H3, DPF2, HAT1, PHOX2B, CBX5, CBX1, HNRNPK, HNRNPC, KLF4, KLF1, RARA, PHOX2A, UHRF2, HDAC1, SMAD2, SMAD3, RFX3, H3-5, H3-3B, ATRX, NASP, NFATC1,
NR1D1, KDM1A, NACC2, MACROH2A2, ASXL1, HIRA, H1-4, H1-2, SMARCC2, SMARCC1, NCOA1, HAND2, TP63, CDCA5, WBP2, H3-3A, SNAI2, SMARCB1, JUN, IPO4, GATAD2B, H2AZ1, CHAF1B, NUFIP1, TCF12,
SMARCE1, ACTB, KMT5C, CHAF1A, H1-7, H2AC25, FOXH1, MACROH2A1, TP53, TCF3, PLCB1, RUNX3, DLX5, RUNX2, SCRT2, MYOD1, CITED2, MIXL1, MEF2A, UBE2A, SETDB1, CALCOCO1, SETD3, SATB1, ASXL2,
PRDX1, ESCO2, MSH6, THRB, POU4F1, RNF2, UBE2B, RING1, EED, SRF, SUV39H2, EME1, SNORA29, H2AX, PHC1, CEBPB, RARG, ZFP57, SUZ12, STAT6, DNMT3B, DNMT3A, DNMT3L, TTC21B, KDM2A,
SMARCA1, PUS1, ALKBH1, IRF4, TRIM24, POLR3GL, TRIM28, POLR3G, POLR3D, BRD4

Gene list: nuclear chromatin
The ordered and organized complex of DNA, protein, and sometimes RNA, that forms the chromosome in the nucleus. (Gene Ontology, GO_0000790)
